PRRG3 (Homo sapiens): relations recorded in curated interaction databases

PRRG3 interacts with NDFIP1 (IntAct/BioGRID) [PMID 26186194, 28514442, 33961781]; NEDD4 (IntAct/BioGRID) [PMID 28514442, 33961781]; NEDD4L (IntAct/BioGRID) [PMID 26186194, 28514442, 33961781]; RNF149 (BioGRID) [PMID 26186194].